Pyruvate Carboxylase Deficiency Disease
Homo sapiens, DisGeNET, all sources

UMLS: C0034341
Class: Disease or Syndrome

Score 0.3 or more (1):
PC

Score below 0.1, mostly text-mined (13):
- PROS1 (protein S)
- PROC (protein C, inactivator of coagulation factors Va and VIIIa)
- F5 (coagulation factor V)
- APC (APC regulator of Wnt signaling pathway)
- SERPINC1 (serpin family C member 1)
- CA5A (carbonic anhydrase 5A)
- SLC25A10 (solute carrier family 25 member 10)
- F2 (coagulation factor II, thrombin)
- SERPIND1 (serpin family D member 1)
- ATXN3 (ataxin 3)
- OGDH (oxoglutarate dehydrogenase)
- SERPINE1 (serpin family E member 1)
- PGR-AS1 (PGR antisense RNA 1)
